Quinidine sulfate
Homo sapiens, DSigDB

Evidence: PubChem bioassay activity

Targets (2):
- KCNH2 (potassium voltage-gated channel subfamily H member 2): Potency 3.5481 uM
- NPSR1 (neuropeptide S receptor 1): Potency 7.9433 uM
